Compound: MRS1132
Species: Homo sapiens
Database: Probes & Drugs

Targets (4):
- ADORA1 (adenosine A1 receptor): antagonist; biochemical pActivity 5.61
- ADORA2A (adenosine A2a receptor): antagonist; biochemical pActivity 4.6
- ADORA2B (adenosine A2b receptor): biochemical pActivity 4.6
- ADORA3 (adenosine A3 receptor): cellular pActivity 4.94
